GO term: D-ribulokinase activity
Species: Homo sapiens
Database: Gene Ontology annotations
Description: Catalysis of the reaction: ATP + D-ribulose = ADP + D-ribulose 5-phosphate.
Identifier: GO:0019150
Parent terms: is a phosphotransferase activity, alcohol group as acceptor; is a carbohydrate kinase activity
Aspect: molecular function
Evidence codes: EXP inferred from experiment; IBA biological aspect of ancestor; IEA electronic annotation

Genes annotated directly (1):
- FGGY (FGGY carbohydrate kinase domain containing): enables, EXP PMID:27909055; IEA; IBA
